UPRT (Homo sapiens): relations recorded in MSigDB transcription factor motif sets

UPRT has its expression controlled by CRX; EGR2; LEF1; SP1.